Organism: Homo sapiens
Source: Enrichr library COMPARTMENTS Curated 2025
Set type: proteins located in a subcellular compartment
Resource: https://compartments.jensenlab.org/Search

Genes (109):
- A1BG (alpha-1-B glycoprotein)
- A2M (alpha-2-macroglobulin)
- ACSM1 (acyl-CoA synthetase medium chain family member 1)
- ACTA1 (actin alpha 1, skeletal muscle)
- ACTC1 (actin alpha cardiac muscle 1)
- ACTG1 (actin gamma 1)
- ACTG2 (actin gamma 2, smooth muscle)
- AFM (afamin)
- AGXT (alanine--glyoxylate aminotransferase)
- AHSG (alpha 2-HS glycoprotein)
- AKR1C1 (aldo-keto reductase family 1 member C1)
- AMBP (alpha-1-microglobulin/bikunin precursor)
- ANGPTL4 (angiopoietin like 4)
- APCS (amyloid P component, serum)
- APOA1 (apolipoprotein A1)
- APOA2 (apolipoprotein A2)
- APOA4 (apolipoprotein A4)
- APOE (apolipoprotein E)
- APOL1 (apolipoprotein L1)
- BCHE (butyrylcholinesterase)
- C1QB (complement C1q B chain)
- C1QC (complement C1q C chain)
- C1R (complement C1r)
- C1S (complement C1s)
- C3 (complement C3)
- C4A (complement C4A (Chido/Rodgers blood group))
- C4B (complement C4B (Chido/Rodgers blood group))
- C4BPA (complement component 4 binding protein alpha)
- C8A (complement C8 alpha chain)
- C8G (complement C8 gamma chain)
- CD5L (CD5 molecule like)
- CFB (complement factor B)
- CFH (complement factor H)
- CFHR1 (complement factor H related 1)
- CFHR3 (complement factor H related 3)
- CIB2 (calcium and integrin binding family member 2)
- CLIC1 (CLIC family member 1)
- CLU (clusterin)
- CP (ceruloplasmin)
- CPNE2 (copine 2)
- DLC1 (DLC1 Rho GTPase activating protein)
- DNPEP (aspartyl aminopeptidase)
- EIF2A (eukaryotic translation initiation factor 2A)
- F13A1 (coagulation factor XIII A chain)
- FBF1 (Fas binding factor 1)
- FCN2 (ficolin 2)
- FCN3 (ficolin 3)
- FGA (fibrinogen alpha chain)
- FGB (fibrinogen beta chain)
- FGG (fibrinogen gamma chain)
- FN1 (fibronectin 1)
- GC (GC vitamin D binding protein)
- GRIPAP1 (GRIP1 associated protein 1)
- GSN (gelsolin)
- HBA1 (hemoglobin subunit alpha 1)
- HBA2 (hemoglobin subunit alpha 2)
- HBB (hemoglobin subunit beta)
- HBD (hemoglobin subunit delta)
- HBE1 (hemoglobin subunit epsilon 1)
- HBG2 (hemoglobin subunit gamma 2)
- HPR (haptoglobin-related protein)
- HPX (hemopexin)
- HSPA1A (heat shock protein family A (Hsp70) member 1A)
- HSPA1B (heat shock protein family A (Hsp70) member 1B)
- HSPA1L (heat shock protein family A (Hsp70) member 1 like)
- HSPA2 (heat shock protein family A (Hsp70) member 2)
- HSPA6 (heat shock protein family A (Hsp70) member 6)
- HSPA8 (heat shock protein family A (Hsp70) member 8)
- INTS11 (integrator complex subunit 11)
- ITGA2B (integrin subunit alpha 2b)
- ITIH1 (inter-alpha-trypsin inhibitor heavy chain 1)
- ITIH2 (inter-alpha-trypsin inhibitor heavy chain 2)
- ITIH4 (inter-alpha-trypsin inhibitor heavy chain 4)
- JCHAIN (joining chain of multimeric IgA and IgM)
- KDM4D (lysine demethylase 4D)
- KNG1 (kininogen 1)
- KRT1 (keratin 1)
- LGALS3BP (galectin 3 binding protein)
- MSN (moesin)
- OAZ3 (ornithine decarboxylase antizyme 3)
- ORM1 (orosomucoid 1)
- ORM2 (orosomucoid 2)
- PFN1 (profilin 1)
- PLG (plasminogen)
- PON1 (paraoxonase 1)
- POTEE (POTE ankyrin domain family member E)
- POTEF (POTE ankyrin domain family member F)
- PROS1 (protein S)
- PRSS58 (serine protease 58)
- PSMC5 (proteasome 26S subunit, ATPase 5)
- PZP (PZP alpha-2-macroglobulin like)
- SDCBP (syndecan binding protein)
- SERPINA3 (serpin family A member 3)
- SERPINC1 (serpin family C member 1)
- SERPINF2 (serpin family F member 2)
- SERPING1 (serpin family G member 1)
- SLC2A1 (solute carrier family 2 member 1)
- SLC48A1 (solute carrier family 48 member 1)
- SLC4A1 (solute carrier family 4 member 1 (Diego blood group))
- STOM (stomatin)
- TF (transferrin)
- TFRC (transferrin receptor)
- TGFB1 (transforming growth factor beta 1)
- TMPRSS13 (transmembrane serine protease 13)
- TTF2 (transcription termination factor 2)
- VTN (vitronectin)
- YWHAZ (tyrosine 3-monooxygenase/tryptophan 5-monooxygenase activation protein zeta)
- ZBTB38 (zinc finger and BTB domain containing 38)
- ZNF177 (zinc finger protein 177)

Gene list: BLOOD MICROPARTICLE
